GO term: histone acetyltransferase complex
Species: Xenopus tropicalis
Database: Gene Ontology annotations
Description: A protein complex that possesses histone acetyltransferase activity.
Identifier: GO:0000123
Synonyms: histone acetylase complex
Parent terms: is a protein acetyltransferase complex; part of chromatin
Child terms with annotated genes: SAGA-type complex (22); H3 histone acetyltransferase complex (6); H4 histone acetyltransferase complex (32)
Aspect: cellular component
Evidence codes: IBA biological aspect of ancestor; IEA electronic annotation; ISS sequence or structural similarity

Genes annotated directly (6):
- crebbp (CREB binding protein): part of, IEA; IBA
- ep300 (E1A binding protein p300): part of, IEA; IBA
- jade1 (jade family PHD finger 1): part of, IBA
- jade2 (jade family PHD finger 2): part of, IBA
- jade3 (jade family PHD finger 3): part of, IBA
- wdr5 (WD repeat domain 5): part of, ISS

Genes annotated directly: part of, IEA (6):
kansl1l, epc1, kansl2, kansl1, meaf6, LOC100491917

Further genes annotated to more specific terms (50):
- actg1 (actin gamma 1)
- actl6a (actin like 6A)
- actl6b (actin like 6B)
- atxn7l3 (ataxin 7-like 3)
- brd1 (bromodomain containing 1)
- brd8 (bromodomain containing 8)
- brpf1 (bromodomain and PHD finger containing 1)
- brpf3 (bromodomain and PHD finger containing 3)
- dmap1 (DNA methyltransferase 1 associated protein 1)
- dr1 (down-regulator of transcription 1)
- eny2 (enhancer of yellow 2 homolog)
- ep400 (E1A binding protein p400)
- epc2 (enhancer of polycomb homolog 2)
- ing3 (inhibitor of growth family member 3)
- kansl3 (KAT8 regulatory NSL complex subunit 3)
- kat14 (lysine acetyltransferase 14)
- kat2a (K(lysine) acetyltransferase 2A)
- kat2b (K(lysine) acetyltransferase 2B)
- kat5 (K(lysine) acetyltransferase 5)
- kat6a (K(lysine) acetyltransferase 6A)
- kat7 (lysine acetyltransferase 7)
- kat8 (K(lysine) acetyltransferase 8)
- LOC100145162 (E1A-binding protein p400)
- mbtd1 (mbt domain containing 1)
- mcrs1 (microspherule protein 1)
- morf4l1 (mortality factor 4 like 1)
- mrgbp (MRG/MORF4L binding protein)
- msl1 (male-specific lethal 1 homolog)
- msl2 (MSL complex subunit 2)
- msl3 (MSL complex subunit 3)
- phf20 (PHD finger protein 20)
- phf20l1 (PHD finger protein 20 like 1)
- ruvbl1 (RuvB like AAA ATPase 1)
- ruvbl2 (RuvB like AAA ATPase 2)
- sgf29 (SAGA complex associated factor 29)
- supt20h (SPT20 homolog, SAGA complex component)
- supt3h (SPT3 homolog, SAGA and STAGA complex component)
- supt7l (SPT7 like, STAGA complex gamma subunit)
- tada1 (transcriptional adaptor 1)
- tada2a (transcriptional adaptor 2A)
- tada2b (transcriptional adaptor 2B)
- taf10 (TATA-box binding protein associated factor 10)
- taf12 (TATA-box binding protein associated factor 12)
- taf5l (TATA-box binding protein associated factor 5 like)
- taf6 (TATA-box binding protein associated factor 6)
- taf6l (TATA-box binding protein associated factor 6 like)
- taf9b (TATA-box binding protein associated factor 9b)
- trrap (transformation/transcription domain-associated protein)
- yeats2 (YEATS domain containing 2)
- zzz3 (zinc finger, ZZ-type containing 3)
